HNT-34
Homo sapiens, Harmonizome dataset Klijn et al., Nat. Biotechnol., 2015 Cell Line Gene Expression Profiles

A immortal human blood cell line cell that has the characteristics: AML with Ph' chromosome and t(3;3)(q21;q26). Expressing EVI-1 and BCR/ABL mRNA. (Cell Line Ontology, CLO_0050982)

Set type: cell line
Association: gene-cell line associations by differential expression of gene across cell lines
Measurement: gene expression by RNA-seq

High expression (1110):
FAAHP1, UBE2F, SLC2A5, WRNIP1, PPM1F, NOTCH1, ACE, STK10, LYN, TNRC18, PRMT2IP, NFATC1, PPIP5K2, MGRN1, TGFB1, INPP5B, ENG, PIK3CD, RNF125, SCARF1, NRIP1, RPS6KA1, STAB1, RIN3, ORAI1,
SNAI3, UBXN11, CFP, LTB, RCBTB1, USP20, CASS4, NYNRIN, LOC100506606, LOC100286925, UBE2F-SCLY, LOC100129484, DNMT3B, GNA15, RUFY1, ZMIZ1, H3P6, APOBR, ADCY7, AHRR, MACROH2A1, SSBP4, UPF2, NLRC3, LACC1,
TEX30, MEX3B, FHL3, ZNF385A, MCM5, SNRK, CXXC5, GNAI2, IQGAP2, LOC100506321, MIDEAS, RAD51D, SSBP3, CCM2, NTN1, MYLK4, ANGPT2, MAX, RASGRP4, FPGS, ZNF93, GPX1, ABCA2, EEF2K, SIPA1,
PRX, GPR146, MFNG, LATS2, RGS14, PPP6R1, CDK9, OPRL1, LOC344967, DFFA, STAT5A, DOK1, PIP5K1C, GP6, GPSM3, RPL28, AKNA, ZNF768, KATNB1, SLA2, CTSW, LGALS9, CD101, FAR2, CFAP210,
FOXN3, SLC37A1, SEMA4D, BIVM, ZNF747, RREB1, LOC100128105, TFDP2, SHANK3, NUDT3, FNBP1, PLCB2, ZNF84, RNF168, ARRDC2, RNF166, PTPRCAP, CMTM3, VSIR, APOL4, PPCDC, GNB5, RFLNB, LOC100506713, SH2D3C,
TGFBRAP1, ARAP1-AS2, SH3BP1, RPTOR, ST6GALNAC6, INKA1, CXorf38, HLA-E, RAB37, FERMT3, POLR2A, NLRX1, SEPTIN6, CAPN11, GPAT3, ALOX12, RNY5, MIR3618, LYL1, GCNT1, TBXAS1, PKN3, EPB41, MKNK1-AS1, TMEM106A,
LOC729162, GSN, SMG6, RITA1, DUSP7, PDLIM2, SLC25A30, MATK, HIC1, ETV6, ADAM11, AGAP2, PYCARD-AS1, ITGA2B, CCDC62, FES, C9orf78, MRTFA, ZNF792, GRIK5, EVL, SLC12A6, ARAP1, RAB8A, TLE3,
CPNE2, ABCC1, SPTLC2, PPP1R18, GNRHR, RHOG, RILP, POGLUT2, PSD4, SPNS2, EMID1, RGS10, SUGP1, PKDREJ, ARHGAP9, ITGB2, LAG3, LTC4S, JUND, ADAT3, TRIM5, MSN, ZNF467, TBC1D10C, AMZ1,
CCDC97, RNF144A, LRTM3, IL16, MED12, TWF2, TONSL, SCAMP2, PIK3C2B, PLEKHO1, PYCARD, FLJ45513, EGFL7, FLYWCH1, PGPEP1, LDHD, FBXL6, RPL13, LOC100130691, SH3TC1, KCNAB2, MECOM, GAB3, COMMD7, PGLS,
TTYH1, WASF2, ADAM8, ZC3HAV1, PRRC2A, RGS19, HESX1, TBKBP1, PML, FAM171A2, SYTL4, EEF1G, DHRS7, RNF2, MBOAT7, MIR4271, CLEC4A, ZNF668, C3orf62, TGS1, LOC100128908, ZNF317, PIK3CB, FIZ1, NFE2,
DNMT3A, FAM78A, SOCS2, DGAT1, MPIG6B, ASMTL, TRIM65, ICAM3, SF3B6, SUFU, B3GNT2, HSH2D, ACAP1, ZBTB46, MYO1G, TNFRSF1B, ARRB2, SOS1, CD4, PTP4A3, ZNF646, PYGM, FBXL19, NRGN, EXD3,
MEIS1, BRPF1, SMAD6, SCAMP1-AS1, USP6NL, ESAM, ANKRD17, PIM1, CCDC102A, ARHGEF1, ARRB1, EXOC6, WAS, SPIN4, IL27RA, KLF16, KLHL3, TIPE1, FAM53C, VANGL1, MEST, CARD8, LOC100130172, ZNF174, ERMP1,
MYO1F, GLI4, TFAP2E, PARP10, SNORA7A, FBXO46, TOGARAM2, CEP164, VIPAS39, BBC3, ASMTL-AS1, TNFRSF10C, FAM193A, GTF3C5, RAC2, LPAR6, DEF6, OSCAR, DENND6B, FAM43A, SLC66A2, FGD3, BBLN, TMEM164, GFI1,
TMC8, CHMP6, MPND, DIAPH1, XKR8, KDM2B, OTX1, MKNK1, DGLUCY, TMEM91, MAP3K11, WDR81, CD82, PHETA1, MTSS1, EYA3, DCLRE1C, RILPL2, LINC00539, ELF4, NAA80, ABHD14B, NOP53, ZYX, WBP1L,
ZNF710, CAMK1, ZNF362, PLCXD1, TMEM200B, ATF7, SIN3A, TRIM78P, FRAT1, SNORD24, PPP1R9B, LIMD2, DRAM1, GMIP, MIR939, IGFALS, VWCE, STAC3, TMEM102, CEBPA, DCTN1-AS1, ACTR2, ALG1L2, FBXO6, SNHG8,
GSDMD, SEMA7A, CCDC106, PRMT7, ZBED4, BRAP, ITGAM, NFATC3, RELT, HHEX, GRK2, ZNF619, REST, WASH2P, HPS6, TFCP2, DCAF16, SNORA68, ATP2A3, FMNL1, KDM3B, NSMAF, BAHD1, TGIF2, TRIM24,
ZNRF1, PFN1, RASSF2, ARMH1, LOC100507258, MOB3A, RAP1B, PTPN7, FLJ44635, MAPK11, ARHGEF6, RAG2, ETS2, VASP, PPM1M, SATB1, RPS4X, CPSF1, LZTS2, PROSER2-AS1, MAD1L1, SMG1P1, FUCA1, SF3A2, SLC19A1,
NICN1, IL18BP, NFATC2, ZNF282, CHTF8, CDT1, STAT5B, PTPN6, PDE7A, PRKACB, IL32, PEAR1, CISH, ZNF616, FXN, RPAP2, RAVER1, SWAP70, DGKQ, MYPOP, LOC100652999, MAN2B1, MIR3615, HYAL3, TYMSOS,
DGKZ, LOC100131655, LOC653160, KLHL26, FSCN1, NRARP, ZC3H4, NCKAP1L, SLC12A5, TAOK3, ZNF175, ARID5A, MBP, METTL14, CDS2, SH2B3, PIP4K2A, CORO1A, ZNF490, MIR4469, WASH3P, BCR, GMDS-DT, DPP7, NAGPA-AS1,
LRRC70, TEC, KLHL10, CASP10, RAB27B, PROZ, TIAM1, POLR2J3, VPS51, GIT2, SSBP2, MED9, LOC100506753, TMEM201, ACADS, JMJD7, HERC2P10, ABR, IL17RE, IKZF2, RASSF1, PPP3CA, LAPTM5, IL17RA, BMP2K,
PRR12, POLR2J2, PTK2B, DCAF15, ANKAR, TMCC1-DT, KLRG1, UROD, ALDH16A1, PSTPIP1, SFXN3, LTB4R2, SMYD3, ABHD17B, MGAT1, CCDC146, JRK, REX1BD, DEAF1, GNPTAB, ZC3H3, TSC22D4, NHLRC4, TRMT44, LOC100506679,
NR1H3, EIF3L, DGKA, UCN, LRCH4, TNFSF13, JPX, TMEM160, SLC39A3, GATAD2A, BIVM-ERCC5, SLC7A6, CNOT9, ZNF865, MYOM1, LOC390806, EEF1B2, MED28, TAF15, RPL10A, TTLL1, SLC71A3P, TIGD5, BAIAP2-DT, VAMP8,
TYK2, RALGDS, MAP4K2, RASGRP3, TPP1, SF1, MIR1306, DUSP4, AP5B1, NCKAP5L, SH3BP2, ARHGAP45, OAZ1, SMARCA2, FOXD2-AS1, SLC35E2B, PHACTR1, ARFGAP2, MIR573, NAA60, SNED1, KAT7, PLCG2, PRKCH, RCC2,
PIP4K2B, GATA2, PI4KAP1, KLF13, TRIM22, KCNIP2-AS1, FTX, CCDC125, TPGS1, TRAPPC12, ANKRD33B, ZNF253, DDX39B, NFKBID, TCEANC2, TNFSF12-TNFSF13, PFKL, PHF11, GPR162, SLC24A1, VPS39, HP11026, CTDP1, CRY2, NFIL3,
SNAP23, RPL32P3, CUL4A, UPK3BL1, NICOL1, CSNK1G2, SAMD1, PRSS36, CCDC28B, WNK1, SKI, LIMS1, HDAC10, MYO9B, RPS2, LINC00921, ZNF579, SH3BGRL3, ATP6V1G2-DDX39B, LINC01521, UBAP2, ZNF142, HELZ, SLC35E1, KDM8,
ADCY4, GLO1, BRF1, ZNF766, TAB1, YLPM1, CMTM7, PAK2, SOCS1, TPT1, CELF6, DHX58, OBSL1, ELL, RRN3P3, UBOX5-AS1, TP73, AKAP17A, ARL17A, ZSCAN5B, SLC20A1, LOC100294341, BLOC1S3, PSTPIP2, MCCD1,
TP53, IRF5, IGFLR1, NOMO2, CD99P1, NDE1, ANKRD13D, DLG4, RBM14, RNF19B, ATPAF2, ZNF225, STARD5, GTF3C4, MPG, SLC38A10, RFXANK, ARHGAP4, SMC5-DT, ARHGDIB, ZDHHC24, KCNIP2, ISYNA1, LRRC37B, PRDM11,
SLC16A13, ACSF3, LINC00933, CES3, KIF9-AS1, SHFL, C1RL, ZNF764, ITPR1, TRAPPC6A, CTDSP1, ZBED1, TRAPPC9, MAPK12, SSH1, PSMG3-AS1, CHKB-DT, ZNF18, INSIG1, ZNF813, POLDIP3, RFX1, ITSN2, RPL3, PHOX2A,
PARVB, CBL, FLJ21408, SPTBN1, SZRD1, PLXND1, RPA2, NOD1, SPACA9, MIR4685, CD79A, ANPEP, STAT6, SYTL1, ANKMY1, SNAI3-AS1, NFKB1, TALDO1, R3HDM4, SH3BGRL, PRR14, LAT2, SNORD95, LOC100506235, WHAMMP1,
ZBED3, CYBA, PUM1, ZNF169, TPST2, ZNF852, HCLS1, RCBTB2, VRK3, ZBTB45, CARMIL2, CARD8-AS1, ZFP36L2, N4BP2, MIR4258, MNT, DOCK11, HNRNPA0, ANKRD31, ZKSCAN4, STARD9, ITGAX, VPS13B, TMEM217, MAF1,
CFAP73, H3-3A, RPS20, HS6ST1, MTA2, HTR2B, MPI, STK40, SYT2, MDS2, TEX22, ARHGEF3, ABHD17A, INTS9, PRKD2, ANGPTL6, ZKSCAN8P1, CRBN, SNORD104, JARID2, MED16, SELPLG, SYMPK, TMEM39B, NHEJ1,
POLR2E, STON2, WDR82, ZFHX2, ZSCAN2, ADA, ZMYM4, BORCS6, ULK3, AHDC1, SMARCAL1, ARF3, ZFPM1, LOC390937, GMFG, ZCCHC3, LINC01530, PYCR2, RPL29, ZNF267, ARPC1B, GTF2F1, SMCR8, THRAP3, ZNF696,
TAPT1-AS1, ZNF581, FCER1G, MZT2A, ZNF564, NPR3, NHERF1, KDM5C, GRAMD1A, RAPGEF1, LEPROTL1, FUZ, DUSP6, SNHG29, EPC1, MIR4641, DOCK1, LFNG, CAND2, SNHG15, NMI, PUSL1, CAT, PLEKHO2, ATP13A2,
UBE2L6, MIR943, SNORD54, LOC100132352, CNPPD1, ADGRA2, SNORD42A, CTCF, MIR3610, ZNF746, ATP5F1D, HVCN1, KAZALD1, PCDH12, SF3B3, ACOX2, CSK, SGK3, CAPZB, ADCK5, LAMTOR1, LINC00926, SMARCC1, PHYKPL, AGAP2-AS1,
LOC283922, LOC100506014, FAM117A, BUB1, H2AC7, SNORA44, STRADA, RAPGEF2, RASSF5, LINC00852, ZNF271P, PPP3CA-DT, ZNF787, ZNF658, CDIP1, STAU2, SLC7A6OS, DDX6, PKN1, PRMT2, DISC1, ACSS1, TRIR, GTF2E1, LOC285819,
SNORD18A, SLC27A1, HTT, NPIPA3, MFAP1, TMEM109, SRD5A3, PARP8, IFITM2, C8orf44-SGK3, LCP1, INPP4B, NSMF, SIGLEC10, CD37, BCKDK, LRP5, IMPDH2, SAFB, CYLD, FRMD8, FOXD2, IDH2, CNOT6L, WIZ,
PRORSD1P, LOC100507412, CMTM1, FKBP5, HSF1, RPL36, PLEKHA8P1, NELFA, RPS10-NUDT3, TTC7B, POLD1, MYH11, LRRC37A3, R3HCC1L, PSPC1, MYB, UBE2Q2P1, LOC100507419, TMC6, SNHG6, KHDRBS1, ZNF414, PI4KAP2, ZNF296, MTMR14,
ZBTB48, EHD2, GTF2I, PAN3-AS1, MAML3, NPIPA2, LRRC37A2, METTL22, LPIN2, RNF130, CLN3, TYMS, CRTC1, LRRC37A4P, RFTN1, RPL30, EHMT1, CASP2, RBM12, TRIM13, NAIP, TOLLIP, MOV10, ZNF554, GAMT,
FHOD1, NRDE2, PFAS, INTS5, ITGAL, MED26, TRAF3IP3, MYO18A, MEPCE, TRABD, CHD8, TXK, CHADL, USP4, NUDT18, LOC100652894, YY1, LOC100128361, ZSCAN30, EXOC2, PALD1, RPS23, NLRC4, SARS2, BLTP2,
CCDC71, LINC00115, ZSCAN32, SPATA1, TLR1, TTC19, CPT1A, HSPA6, IRF2BPL, YTHDF2, ALDH5A1, TNNT1, TOR1A, UBAP2L, TNFRSF1A, ELF1, ZNF160, PISD, NOXA1, NLGN3, STRADB, DECR2, BCKDHA, IST1, ZNF784,
UROS, TBR1, SNORD34, RPS17, SAP25, MBNL1, ZMYM3, ARPC4, LOC100129215, ZNF621, BICRA, SEPHS2, MIR590, GPAA1, PRR14L, MIIP, SH3KBP1, PATZ1, LRSAM1, FBXL22, TCIRG1, ELK1, MLLT3, PIM2, SH2D2A,
RPA1, DCP2, HMG20A, MPST, ZNF350, MMP25, TMPPE, RNF138, SNORD1A, QRICH1, ZNF771, TOMM40L, HPDL, SRP72, TRIM21, SMC1B, MIR4722, WDR37, NLRP9, YTHDF3, MEN1, CSRNP1, FOXC1, LOC728323, MIR3654,
PDE6B, RNPS1, COMT, LOC643072, ARVCF, RB1, ABTB2, SMARCC2, ZIC2, SMARCA5-AS1, RWDD4, IRF7, MIR4687, AP2A1, PIGZ, RARA, RAB11B, GHRLOS, ATG16L2, TENT2, ZNF815P, DENND4B, GPR68, SETX, PGBD4,
ARHGEF2, C1orf50, HCST, NARF-IT1, SETDB2, RPS9, LINC00999, HERC3, KCNQ1, TICAM1, ZNF575, C19orf38, RPL18, TBC1D14, CPTP, TPT1-AS1, VPS26C, JPH4, ZNF613, RPL8, CCDC61, ZNF480, PHF20, PTPRA, ZNF500,
NME4, TOR2A, MARK4, CUTALP, HSD17B1, EEF2, LOC400927, LDLRAD4, C1orf216, CTC1

Low expression (488):
SERGEF, SSX2IP, SC5D, MLH3, PGM3, ALDH3A2, ACAA2, G2E3, CAST, PGM1, DLG1, CAPRIN2, UAP1, ANXA5, PEX39, TMEM231, CCNC, SPIRE1, PELI1, LAMC1, LOC100507557, CKAP4, RAP2A, PTS, SLC46A1,
SYNE2, ITFG1, DPM1, SARM1, HK1, ASPH, SMIM15, SHPRH, IFT52, MTCL1, ITPR3, MREG, SLC19A2, SLC6A9, YIF1A, LOC100506207, PITPNM1, ZNF197, OSER1, STAU1, ATG5, LOC100130746, HPSE, SUN1, YWHAB,
NT5DC1, NDFIP2, CSPG5, FUCA2, LGR4, UGCG, FAIM, MAPDA, FOXO3B, NEDD4L, GFPT1, PANX1, MAP3K7, STK4-DT, MMUT, WDR54, GJD3, PTPN21, TP53INP1, UFL1, IFT172, ACBD7, CYP2U1, LOC100506411, BBS2,
LINC00467, FAM135A, RHBDD1, PEDS1-UBE2V1, SLC2A13, CEP43, MORC4, SGCB, ADAM9, NMT2, TMEM243, EXOC6B, C11orf65, SNX24, LOC100129046, TLCD4, DIXDC1, PRKAR2A, UBE2V1, CYSTM1, RHPN2, OXCT1, GRPEL2, CDR2, FAM111B,
DDR1, HABP4, LOC100506257, PFKFB2, MTX3, SHROOM1, KRTCAP3, PALS2, WWC1, ARHGAP5-AS1, L3MBTL1, ERLEC1, IFI27L2, ZNRF2P2, ACACB, LGMN, GTF2A2, SKIL, MICAL1, ARL6, SLC41A2, CD46, MAGED1, PRNP, RAB11FIP5,
OSCP1, PALM2AKAP2, YAP1, GABBR1, LYRM2, FBXL2, TOM1L1, GK5, INSR, PLCD1, ARHGAP5, OSR2, ZHX2, B4GALT4, ZBTB38, NEO1, RNF114, SLC4A1AP, ADNP, STX1B, NPHP1, KIF21A, MSMO1, PIGT, PEX3,
CEP112, SDC1, S100A10, MYO6, DYNLT1, GINM1, RMND5B, HDDC2, PLS1, ECHDC1, WDR35, BUD23, GNL1, TTC12, SPATA2, ABHD17C, LINC00667, TEX9, LOC646762, DYNC1LI2, PFDN4, KIF5A, DCPH1, ENAH, ARFGEF2,
KTN1, CTNNAL1, PRKAR2A-AS1, PRDX2, LRP11, SIPA1L1, DST, RAPH1, NGRN, PRRT2, PARP2, SMIM14, CFAP36, SERINC2, ADGRB2, BCAR3, CCDC91, CAMK2D, PBK, SYAP1, CALM2, PHLPP2, CYB5A, CCDC112, MTURN,
TTC8, SBDS, PM20D2, GPC1, RRAS2, ASAP3, FAT1, UGGT2, ATP13A3, EML6, RHOB, SYNGR3, SCFD1, AKR1B1, ECT2, TGFBR3, FZD4, DUSP16, EZR, EXD2, REM2, DHCR24, CCDC50, CNIH4, CPT1C,
CLMN, TSGA10, ACAT2, ATP1A1-AS1, DCBLD2, RCN2, CSE1L, KPNA1, CHPF, PFKM, RNF144B, PRXL2C, PTPN14, PCMT1, DNAH5, WHRN, ATP1A1, RARS2, INMT-MINDY4, EPB41L1, CAPN7, EFNA5, TEX56P, LRP1, TTK,
UACA, TRMT11, PCDHB14, TULP4, KLHL29, SAMD8, AACS, FMNL2, ZBTB41, PJA1, PERP, PTPRF, ZFP69, MAPRE3, ALDH1L2, PDZD11, PPIL4, FMR1, TSC22D2, ECI2, LOC100506870, PSMB1, SHTN1, TMEM53, SKIC2,
ARHGEF28, SLC36A1, TBCEL, BAMBI, RPF2, MORN2, CYP51A1, PLEKHG5, CFAP57, CTSL, LGALSL, TMEM198, SNTB2, CLCN4, TFAP2A, DDX27, TJP1, TTPAL, TMEM41B, LOC100134822, PDLIM5, ZFYVE9, PRXL2A, C20orf144, LPIN3,
MOK, ZSWIM1, HFE, RAB3D, SCPEP1, MINDY4, PALLD, RIPOR3, NRSN2, ARHGAP39, NSD1, SNX14, AMMECR1, VTA1, DENND2B, LIN7C, AFDN, NPL, PLEKHH2, LOC730098, DNAH6, CELSR1, MPZL1, TRIM2, OCLN,
RTL8B, DYNC2I2, ORC3, AMOTL2, RHOBTB1, BMAL1, PI4K2A, YIPF6, KIF13A, APBB2, DOP1A, TWF1, C1orf198, IGSF3, MAP3K14-AS1, ETNK2, ARHGEF11, IFT57, SIMC1, ITSN1, RAB3IP, KIF23, MAP3K21, MAP2K6, LOC100507460,
FRMD5, FBXO16, GPR153, LOC100507283, EMILIN3, GOLM1, FIG4, SPAG9, SNX7, CETN2, DMPK, DIP2C, GNE, KCNC4, ADM2, WASL, ZC2HC1C, AMN1, TMEM64, RTKN2, RAET1E-AS1, PFN2, KIAA1217, MICOS10-NBL1, SPAG1,
CAPN2, TUBE1, LAMB1, PIMREG, NR1D2, PHIP, CCDC24, KIF3B, MINPP1, KCTD17, PTPRU, CRYBG3, SETD7, RNF7, MAP3K9, C6orf120, SAMHD1, ANKIB1, PLOD2, ARPIN, ZNF141, CLDN12, CLCN2, OBSCN, DLG3,
TMEM9, ANK3, HSPA4L, COX11, GNA11, DPY19L2P2, DIPK1A, AHI1, ATP6V0E2-AS1, MAPK8IP1, EXT1, SEPTIN2, MID1, KAZN, COPS7A, C2orf81, SMYD2, LAMB2, ZNF114, PSRC1, CAMK2N1, MPP3, DTX3, NDRG4, TMEM42,
PDSS2, MDGA1, FZD3, ACBD3, BCAS4, DLG1-AS1, MT1F, GTF2H5, CD2BP2, MATCAP2, DZIP3, SHISA4, S100A6, SELENOI, CDKN3, RND3, RGL1, PNO1, EMC10, IFT81, MYO1D, SDC3, CLDN20, ARL13B, CEBPD,
RASAL2-AS1, PAOX, TNFSF13B, ZNF516, TUBB2A, ZNF599, ZNF718, NECAP1, PAQR5, B3GALNT2, STXBP1, ARHGEF25, WLS, CGN, SYNPO, MED8, SHROOM3, ATAD1, SPTSSA, ZNF239, RASAL2, PARD3, ADGRA3, IFT70B, ATP10D,
TPCN1, NEK2, TEAD4, NUF2, FBXO27, SEC61G, GAREM1, FAM177A1, LOC100507033, CARD14, AK3, SGSH, RAB6B
